# CUGUGAA

Organism: Mus musculus
Source: miEAA, miRBase Seed family mature

microRNAs (1):
mmu-miR-146a-3p
